abnormal motor neuron morphology
Mus musculus (genes given as human orthologs), Harmonizome dataset MPO Gene-Phenotype Associations

Any structural anomal that affects the motor neuron. (Human Phenotype Ontology, HP_0002450)

Link: http://www.informatics.jax.org/searches/Phat.cgi?id=MP:0000937
Set type: phenotype
Association: gene-phenotype associations from phenotyping studies of knockout mice
Measurement: association by various assays depending on phenotype

Genes (122):
RND3, IGF1, AR, MBD4, CLIP3, CTF1, AFG3L2, GAN, CNTFR, ALCAM, BHLHE22, ETV4, GBX1, CLP1, CLN8, MNX1, NKX2-8, NEFM, NKX6-1, GLI2, IFT122, MUSK, PHOX2A, ECEL1, MAOA,
KIF5A, CTSF, GDPD5, LTN1, LRP8, FBXO45, EGR3, GFRA1, DCTN1, GDNF, NRG1, TBCE, TOP2B, DLL1, VPS54, ATCAY, PAK4, HOXC10, SHH, INTU, CP, BAX, CACNB4, VEGFA, GIGYF2,
NTF3, SOX10, FIG4, LRP4, EEF1A2, SLC18A3, APAF1, SLC5A7, HHAT, CLCF1, NEFH, VCP, ISLR2, LMX1B, CRLF1, LIFR, LIF, SMN1, GDF15, ERBB2, NMNAT2, CHAT, UCHL1, GBX2, FUZ,
ISL2, LMNB1, SEMA3E, NOS1, HSPD1, GPHN, SOX2, CHRNA1, REEP1, CHRNG, EPG5, CDK5, SORT1, ATP8A2, MET, ISL1, KISS1R, IGHMBP2, NGFR, MYCBP2, KIF5C, BCL2, CACNG2, EPHA4, EGR2,
LEPR, UNC5A, DYNC1H1, PHOX2B, HTRA2, NKX2-2, CACNA2D2, ERBB4, CNTF, SHC1, SCYL1, OLIG2, UNC5C, EFNB3, ALS2, RFX4, NEUROG2, CHN1, ERBB3, NTRK2, KIDINS220, RET
